# positive regulation of decapentaplegic signaling pathway (GO:0090098)

Organism: Drosophila melanogaster
Source: FlyEnrichr library GO Biological Process GeneRIF Predicted zscore
Set type: genes predicted for the term from their co-expression with genes already linked to it

Genes (95):
18w, ab, Antp, ara, bou, bowl, Brd, Cad99C, ci, crb, CtBP, Dad, dally, dan, danr, Dcp-1, Delta, Dlish, Dll, dlp, Doc1, Doc2, Doc3, dpp, drl,
ds, ec, ed, Egfr, emc, en, esn, exd, eyg, Fas3, fj, ft, fz, fz2, Gli, grh, grn, hbs, heph, hh, hid, HnRNP-K, hth, ihog, Inx2,
Inx3, kkv, kni, kuk, Lac, Lrt, mav, mirr, mth, N, net, NetA, nkd, noc, Nrg, Nrx-IV, nub, numb, odd, ogre, ptc, robo2, rols, salm, sas,
Septin5, Ser, shg, sinu, smo, sn, sna, sog, spo, Su(H), tkv, tld, Toll-7, Tollo, trn, uif, Utx, vari, wg, wnd
